ZMYND11 (Homo sapiens): relations recorded in curated interaction databases

ZMYND11 interacts with ACIN1 (BioGRID) [PMID 35705031]; ADARB2 (HPRD) [PMID 17000644]; AKAP8 (BioGRID) [PMID 35705031]; ALDH18A1 (HPRD) [PMID 17000644]; ARHGEF18 (IntAct/BioGRID) [PMID 35044719]; ARID5B (HPRD) [PMID 17000644]; BCKDK (HPRD) [PMID 17000644]; BMPR1A (BioGRID/HPRD) [PMID 9663660]; BRD4 (BioGRID) [PMID 32416067]; BRPF3 (BioGRID) [PMID 31753913]; CDC42 (IntAct) [PMID 21311754]; CDK2 (IntAct/BioGRID) [PMID 26496610]; CENPV (HPRD) [PMID 17000644]; CHD2 (HPRD) [PMID 17000644]; CREB5 (IntAct/BioGRID) [PMID 24981860]; CRYBG3 (IntAct) [PMID 35044719]; DCAF13 (IntAct/BioGRID) [PMID 24981860]; DYNLL1 (BIND/BioGRID/HPRD) [PMID 11148209, 15897869, 35271311]; DYNLL2 (IntAct/BioGRID) [PMID 24981860]; E2F6 (BioGRID/HPRD) [PMID 16565076]; EFTUD2 (BioGRID) [PMID 25263594, 35705031]; ELAVL1 (BioGRID) [PMID 19322201]; EMSY (BioGRID) [PMID 14651845]; EP400 (BioGRID) [PMID 17721438]; ETS2 (BioGRID/HPRD) [PMID 12894593, 28119415].
ZMYND11 interacts with EZH1 (BioGRID/HPRD) [PMID 16565076]; EZH2 (BioGRID/HPRD) [PMID 16565076]; FAM120C (HPRD) [PMID 17000644]; FAU (IntAct/BioGRID) [PMID 24981860]; FLOT1 (BioGRID) [PMID 25263594]; G3BP1 (IntAct/BioGRID) [PMID 24981860]; GBA1 (IntAct/BioGRID) [PMID 26496610]; GOT2 (IntAct/BioGRID) [PMID 24981860]; H2BC3 (BioGRID) [PMID 35705031]; H3-3A (BioGRID) [PMID 24590075, 36089195]; H3-3B (BioGRID) [PMID 24590075, 36089195]; H3-4 (BioGRID) [PMID 24675531, 25263594]; H3C1 (BioGRID) [PMID 26655721, 35705031]; H3C10 (BioGRID) [PMID 26655721, 35705031]; H3C11 (BioGRID) [PMID 26655721, 35705031]; H3C12 (BioGRID) [PMID 26655721, 35705031]; H3C2 (BioGRID) [PMID 26655721, 35705031]; H3C3 (BioGRID) [PMID 26655721, 35705031]; H3C4 (BioGRID) [PMID 26655721, 35705031]; H3C6 (BioGRID) [PMID 26655721, 35705031]; H3C7 (BioGRID) [PMID 26655721, 35705031]; H3C8 (BioGRID) [PMID 26655721, 35705031]; H4C1 (BioGRID) [PMID 25593309, 35705031]; H4C11 (BioGRID) [PMID 25593309, 35705031]; H4C12 (BioGRID) [PMID 25593309, 35705031].
ZMYND11 interacts with H4C13 (BioGRID) [PMID 25593309, 35705031]; H4C14 (BioGRID) [PMID 25593309, 35705031]; H4C15 (BioGRID) [PMID 25593309, 35705031]; H4C16 (BioGRID) [PMID 25593309, 35705031]; H4C2 (BioGRID) [PMID 25593309, 35705031]; H4C3 (BioGRID) [PMID 25593309, 35705031]; H4C4 (BioGRID) [PMID 25593309, 35705031]; H4C5 (BioGRID) [PMID 25593309, 35705031]; H4C6 (BioGRID) [PMID 25593309, 35705031]; H4C8 (BioGRID) [PMID 25593309, 35705031]; H4C9 (BioGRID) [PMID 25593309, 35705031]; HDAC1 (BioGRID/HPRD) [PMID 16565076]; HDAC4 (IntAct) [PMID 17159145]; HOMEZ (IntAct) [PMID 35044719]; HOXD4 (IntAct/BioGRID) [PMID 20211142]; INO80B (HPRD) [PMID 17000644]; KDM3B (BioGRID) [PMID 35705031]; KMT2A (BioGRID) [PMID 35705031]; L3MBTL2 (BioGRID) [PMID 35705031]; LSM14B (IntAct/BioGRID) [PMID 24981860]; LTBR (IntAct/BioGRID) [PMID 20732415]; MAGEC2 (BioGRID) [PMID 24866244]; MAGOHB (BioGRID) [PMID 25263594]; MEPCE (IntAct/BioGRID) [PMID 24981860]; MFSD10 (BioGRID) [PMID 25263594].
ZMYND11 interacts with MRPL22 (IntAct/BioGRID) [PMID 24981860]; MYB (BioGRID) [PMID 11244510]; NAT10 (BioGRID) [PMID 35705031]; NCL (IntAct/BioGRID) [PMID 30021884]; NCOR1 (IntAct/BioGRID/HPRD) [PMID 10734313]; NOP14 (BioGRID) [PMID 35705031]; OGT (HPRD) [PMID 17000644]; PABPC1 (BioGRID) [PMID 25263594]; PARP12 (HPRD) [PMID 17000644]; PBRM1 (BioGRID) [PMID 35705031]; PDLIM7 (BioGRID) [PMID 16382137, 19379743, 20732415]; PELP1 (BioGRID) [PMID 35705031]; PIAS1 (BioGRID) [PMID 19766626]; PNN (BioGRID) [PMID 25263594, 35705031]; PPIB (IntAct/BioGRID) [PMID 30021884]; PPIG (BioGRID) [PMID 25263594, 35705031]; PPP1R10 (HPRD) [PMID 17000644]; PPP1R35 (IntAct) [PMID 35044719]; PPRC1 (IntAct) [PMID 35044719]; PRNP (BioGRID) [PMID 36543142]; PROCR (HPRD) [PMID 14651845]; PRPF8 (BioGRID) [PMID 25263594]; RBAK (HPRD) [PMID 17000644]; RBPJ (IntAct) [PMID 8627785]; RNF4 (BioGRID) [PMID 29180619].
ZMYND11 interacts with RNU4-1 (BioGRID) [PMID 25263594]; RNU5A-1 (BioGRID) [PMID 25263594]; RNU6-1 (BioGRID) [PMID 25263594]; RPL10 (IntAct/BioGRID) [PMID 26496610]; RPL29 (IntAct/BioGRID) [PMID 24981860]; RREB1 (HPRD) [PMID 17000644]; RSBN1 (HPRD) [PMID 17000644]; SAP18 (BioGRID) [PMID 25263594]; SETBP1 (IntAct) [PMID 35044719]; SLC5A7 (IntAct) [PMID 35044719]; SMAD2 (IntAct/BioGRID/HPRD) [PMID 15231748]; SMAD3 (BioGRID) [PMID 21988832]; SMARCA2 (BioGRID) [PMID 16565076]; SMARCA4 (BioGRID/HPRD) [PMID 16565076, 35705031]; SMARCA5 (BioGRID) [PMID 35705031]; SNRNP200 (BioGRID) [PMID 25263594]; SP140 (IntAct) [PMID 35044719]; SPOP (BioGRID) [PMID 33531470]; SPTBN1 (HPRD) [PMID 17000644]; SRPK1 (IntAct/BioGRID) [PMID 23602568]; SRRM1 (BioGRID) [PMID 25263594]; SRRM2 (BioGRID) [PMID 25263594, 35705031]; SRSF1 (BioGRID) [PMID 25263594]; SRSF10 (BioGRID) [PMID 25263594]; SRSF4 (BioGRID) [PMID 25263594].
ZMYND11 interacts with SUMO1 (IntAct/HPRD) [PMID 17000644]; TAB1 (BioGRID) [PMID 9663660]; TFIP11 (BioGRID) [PMID 35705031]; TLR6 (HPRD) [PMID 17000644]; TOP2A (BioGRID) [PMID 35705031]; TOP2B (BioGRID) [PMID 35705031]; TP53 (BioGRID) [PMID 17721438]; TRADD (BioGRID) [PMID 19379743]; TRAF1 (IntAct/BioGRID) [PMID 20138174]; TRAF2 (IntAct/BioGRID) [PMID 19379743, 20138174]; TRAF3 (IntAct/BioGRID) [PMID 20138174]; TRAF5 (IntAct/BioGRID) [PMID 20138174]; TRAF6 (IntAct/BioGRID/HPRD) [PMID 16382137, 20138174]; UBE2I (BioGRID) [PMID 19766626]; VIRMA (BioGRID) [PMID 29507755]; WDR33 (HPRD) [PMID 17000644]; WDR82 (IntAct/BioGRID) [PMID 24981860]; ZBTB38 (IntAct) [PMID 35044719]; ZC3H18 (BioGRID) [PMID 35705031]; ZHX1 (IntAct/BioGRID) [PMID 12659632, 21988832, 35044719]; ZNF174 (HPRD) [PMID 17000644]; ZNF317 (HPRD) [PMID 17000644]; ZNF592 (HPRD) [PMID 17000644]; ZNF687 (HPRD) [PMID 17000644]; ZNF768 (HPRD) [PMID 17000644].
ZMYND11 interacts with ZSCAN12 (HPRD) [PMID 17000644].